Gene set: diheptyl phthalate
Species: Homo sapiens
Database: Harmonizome dataset CTD Gene-Chemical Interactions
Description: The diheptyl ester of benzene-1,2-dicarboxylic acid. (Chemical Entities of Biological Interest Ontology, CHEBI_34677)
Link: http://ctdbase.org/detail.go?type=chem&acc=C089799
Set type: chemical
Association: gene-chemical associations by manual literature curation
Measurement: association by literature curation

Genes (8):
- ESR1 (estrogen receptor 1)
- ESR2 (estrogen receptor 2)
- PCNA (proliferating cell nuclear antigen)
- PPARA (peroxisome proliferator activated receptor alpha)
- PPARG (peroxisome proliferator activated receptor gamma)
- RXRA (retinoid X receptor alpha)
- RXRB (retinoid X receptor beta)
- RXRG (retinoid X receptor gamma)
